Organism: Homo sapiens
Source: DGIdb

Targets (32):
- APEX1 (apurinic/apyrimidinic endodeoxyribonuclease 1): DTC
- AR (androgen receptor): DTC
- ATAD5 (ATPase family AAA domain containing 5): DTC
- ATXN2 (ataxin 2): DTC
- BAZ2B (bromodomain adjacent to zinc finger domain 2B): DTC
- BLM (BLM RecQ like helicase): DTC
- CBX1 (chromobox 1): DTC
- EHMT2 (euchromatic histone lysine methyltransferase 2): DTC
- FEN1 (flap structure-specific endonuclease 1): DTC
- IDH1 (isocitrate dehydrogenase (NADP(+)) 1): DTC
- KAT2A (lysine acetyltransferase 2A): DTC
- KDM4A (lysine demethylase 4A): DTC
- KDM4E (lysine demethylase 4E): DTC
- L3MBTL1 (L3MBTL histone methyl-lysine binding protein 1): DTC
- MAPK1 (mitogen-activated protein kinase 1): DTC
- MAPT (microtubule associated protein tau): DTC
- MBNL1 (muscleblind like splicing regulator 1): DTC
- MPHOSPH8 (M-phase phosphoprotein 8): DTC
- NPSR1 (neuropeptide S receptor 1): DTC
- PAX8 (paired box 8): DTC
- POLB (DNA polymerase beta): DTC
- POLH (DNA polymerase eta): DTC
- POLI (DNA polymerase iota): DTC
- POLK (DNA polymerase kappa): DTC
- PPARD (peroxisome proliferator activated receptor delta): DTC
- RACGAP1 (Rac GTPase activating protein 1): DTC
- RAD52 (RAD52 DNA repair protein): DTC
- RECQL (RecQ like helicase): DTC
- TOP2A (DNA topoisomerase II alpha): inhibitor; ChEMBL
- TP53 (tumor protein p53): DTC
- VDR (vitamin D receptor): DTC
- WRN (WRN RecQ like helicase): DTC

Compound: MITOXANTRONE HYDROCHLORIDE
